hepatobiliary benign neoplasm
Homo sapiens, Harmonizome dataset DISEASES Text-mining Gene-Disease Association Evidence Scores

A gastrointestinal system benign neoplasm located_in the hepatobiliary system. (Human Disease Ontology, DOID_3117)

Set type: disease
Association: gene-disease associations from automated text-mining of biomedical literature
Measurement: association by text-mining

Genes (71):
- MUC6 (mucin 6, oligomeric mucus/gel-forming (gene/pseudogene))
- MUC2 (mucin 2, oligomeric mucus/gel-forming)
- AFP (alpha fetoprotein)
- IL12A (interleukin 12A)
- AEN (apoptosis enhancing nuclease)
- ACSM2A (acyl-CoA synthetase medium chain family member 2A)
- KRT7 (keratin 7)
- MUC5B (mucin 5B, oligomeric mucus/gel-forming)
- AMPD2 (adenosine monophosphate deaminase 2)
- AMPD3 (adenosine monophosphate deaminase 3)
- MUC1 (mucin 1, cell surface associated)
- TP53 (tumor protein p53)
- GPC3 (glypican 3)
- MLANA (melan-A)
- CDX2 (caudal type homeobox 2)
- KRT20 (keratin 20)
- CYS1 (cystin 1)
- PLAG1 (PLAG1 zinc finger)
- ASPH (aspartate beta-hydroxylase)
- AMPD1 (adenosine monophosphate deaminase 1)
- TFF2 (trefoil factor 2)
- SMUG1 (single-strand-selective monofunctional uracil-DNA glycosylase 1)
- COL18A1 (collagen type XVIII alpha 1 chain)
- BANF1 (barrier to autointegration nuclear assembly factor 1)
- KRT19 (keratin 19)
- GGT2P (gamma-glutamyltransferase 2, pseudogene)
- ANO1 (anoctamin 1)
- PITX1 (paired like homeodomain 1)
- NRAS (NRAS proto-oncogene, GTPase)
- RNASEL (ribonuclease L)
- EIF3A (eukaryotic translation initiation factor 3 subunit A)
- S100P (S100 calcium binding protein P)
- CDKN2A (cyclin dependent kinase inhibitor 2A)
- EPHX1 (epoxide hydrolase 1)
- WAPL (WAPL cohesin release factor)
- ASXL1 (ASXL transcriptional regulator 1)
- ALPG (alkaline phosphatase, germ cell)
- ALPP (alkaline phosphatase, placental)
- ALPL (alkaline phosphatase, biomineralization associated)
- KRAS (KRas proto-oncogene, GTPase)
- TFE3 (transcription factor binding to IGHM enhancer 3)
- ALB (albumin)
- IGF2 (insulin like growth factor 2)
- HRAS (HRas proto-oncogene, GTPase)
- RRAD (RRAD, Ras related glycolysis inhibitor and calcium channel regulator)
- XRCC6 (X-ray repair cross complementing 6)
- DCXR (dicarbonyl and L-xylulose reductase)
- CD34 (CD34 molecule)
- MB (myoglobin)
- CD86 (CD86 molecule)
- PRKDC (protein kinase, DNA-activated, catalytic subunit)
- TNFAIP2 (TNF alpha induced protein 2)
- GGT1 (gamma-glutamyltransferase 1)
- KITLG (KIT ligand)
- MITF (melanocyte inducing transcription factor)
- GLUL (glutamate-ammonia ligase)
- EZH2 (enhancer of zeste 2 polycomb repressive complex 2 subunit)
- NCAM1 (neural cell adhesion molecule 1)
- TAP1 (transporter 1, ATP binding cassette subfamily B member)
- MIB1 (MIB E3 ubiquitin protein ligase 1)
- AR (androgen receptor)
- PDPN (podoplanin)
- SLC2A1 (solute carrier family 2 member 1)
- FUT4 (fucosyltransferase 4)
- GFAP (glial fibrillary acidic protein)
- LGALS1 (galectin 1)
- RASSF1 (Ras association domain family member 1)
- TIMP3 (TIMP metallopeptidase inhibitor 3)
- CDK1 (cyclin dependent kinase 1)
- CYP3A4 (cytochrome P450 family 3 subfamily A member 4)
- CDH1 (cadherin 1)
